# hereditary sensory neuropathy type 1F

Organism: Mus musculus
Source: Alliance of Genome Resources disease annotations
Evidence codes: IEA electronic annotation

A hereditary sensory and autonomic neuropathy type 1 characterized by distal sensory impairment that appears during the second or third decade of life, resulting in painless ulceration of the feet with poor healing, which can progress to osteomyelitis, bone destruction, and amputation that has material basis in heterozygous mutation in the ATL3 gene on chromosome 11q13.

Associated genes (1):
- Atl3 (atlastin GTPase 3): implicated via orthology, IEA based on ATL3 (Hsa)

Identifier: DOID:0070154
Synonyms: hereditary sensory neuropathy type IF; HSN 1F; HSN1F; HSN IF
Parent terms: is a hereditary sensory and autonomic neuropathy type 1
